SPI1 (part 1 of 4)
Homo sapiens, Harmonizome dataset ENCODE Transcription Factor Targets

Spi-1 proto-oncogene. This gene encodes an ETS-domain transcription factor that activates gene expression during myeloid and B-lymphoid cell development. The nuclear protein binds to a purine-rich sequence known as the PU-box found near the promoters of target genes, and regulates their expression in coordination with other transcription factors and cofactors. The protein can also regulate alternative splicing of target genes. Multiple transcript variants encoding different isoforms have been found for this gene. [provided by RefSeq, Jul 2008] (NCBI Entrez Gene Database, 6688)

Link: http://www.ncbi.nlm.nih.gov/gene/6688
Set type: transcription factor
Association: target gene-transcription factor associations by binding of transcription factor near transcription start site of gene
Measurement: transcription factor DNA-binding by ChIP-seq

Genes (10421):
A4GALT, AAAS, AACSP1, AAGAB, AAK1, AAMDC, AAMP, AANAT, AARS2, AARSD1, AASDHPPT, AATF, ABAT, ABCA1, ABCA11P, ABCA13, ABCA15P, ABCA2, ABCA7, ABCB4, ABCB7, ABCB8, ABCC1, ABCC10, ABCC3,
ABCC4, ABCC5, ABCC6, ABCC6P1, ABCC6P2, ABCD1, ABCD2, ABCD4, ABCE1, ABCG1, ABHD1, ABHD10, ABHD11, ABHD13, ABHD14A, ABHD14A-ACY1, ABHD14B, ABHD16B, ABHD17A, ABHD17B, ABHD18, ABHD6, ABHD8, ABI1, ABI2,
ABI3, ABITRAM, ABL2, ABRACL, ABRAXAS2, ABT1, ACAA1, ACAA2, ACACA, ACAD10, ACAD8, ACADVL, ACAP2, ACAT1, ACAT2, ACBD3, ACBD4, ACBD5, ACCS, ACD, ACE, ACER2, ACIN1, ACKR3, ACKR4,
ACO2, ACOT1, ACOT11, ACOT13, ACOT4, ACOT7, ACOT8, ACOT9, ACOX1, ACOX2, ACOXL, ACP1, ACP2, ACP3, ACP5, ACP6, ACRBP, ACSBG1, ACSF2, ACSF3, ACSL3, ACSL4, ACSL5, ACSM3, ACSM5,
ACSS1, ACSS2, ACTA2, ACTB, ACTG1, ACTG2, ACTL10, ACTL6A, ACTL6B, ACTL7B, ACTMAP, ACTN3, ACTN4, ACTR10, ACTR1A, ACTR1B, ACTR2, ACTR3, ACTR3B, ACTR3C, ACTRT3, ACVR1, ACVR1B, ACVR2A, ACVRL1,
ACY3, ACYP2, ADAM10, ADAM15, ADAM17, ADAM20P1, ADAM28, ADAM8, ADAM9, ADAMTS12, ADAMTS13, ADAMTS14, ADAMTS19, ADAMTS3, ADAMTS6, ADAP1, ADAP2, ADAR, ADARB2, ADAT1, ADAT3, ADCK2, ADCK5, ADCY3, ADCYAP1,
ADD1, ADD2, ADD3, ADGRD1, ADGRD2, ADGRE1, ADGRE3, ADGRF1, ADGRF3, ADGRG3, ADGRG5, ADGRG6, ADGRG7, ADH1B, ADH6, ADI1, ADIPOR2, ADM, ADM5, ADNP, ADORA1, ADORA2A, ADPGK, ADPRH, ADPRM,
ADPRS, ADRB2, ADRM1, ADSL, ADSS2, ADTRP, AEBP1, AEN, AFAP1-AS1, AFF1, AFF3, AFF4, AFG1L, AFG2A, AFG2B, AFG3L2, AFMID, AFTPH, AGA, AGAP2, AGAP3, AGAP4, AGAP6, AGAP9, AGBL2,
AGBL4, AGGF1, AGK, AGL, AGO1, AGO3, AGPAT1, AGPAT2, AGPAT3, AGPAT4, AGPS, AGRN, AGTPBP1, AGTRAP, AHCTF1, AHCYL1, AHCYL2, AHDC1, AHNAK, AHSA1, AICDA, AIDA, AIF1L, AIFM1, AIFM3,
AIM2, AIMP1, AIMP2, AIP, AIRE, AIRIM, AK2, AK5, AK8, AK9, AKAP1, AKAP10, AKAP11, AKAP13, AKAP17A, AKAP19, AKAP3, AKAP8, AKIRIN1, AKIRIN2, AKR1A1, AKR1B1, AKR1B15, AKR1C1, AKR1C3,
AKR1C8, AKR1D1, AKT1, AKT1S1, AKT2, ALAS1, ALAS2, ALCAM, ALDH16A1, ALDH1A1, ALDH1B1, ALDH2, ALDH3B1, ALDH4A1, ALDH6A1, ALDH9A1, ALDOA, ALDOB, ALG1, ALG10B, ALG13, ALG3, ALG5, ALG9, ALKBH3,
ALKBH4, ALKBH5, ALKBH6, ALKBH7, ALKBH8, ALLC, ALMS1P1, ALOX12P2, ALOX5, ALOX5AP, ALOXE3, ALPG, ALPK1, ALPK3, ALPL, ALS2, ALX3, AMBP, AMDHD1, AMDHD2, AMFR, AMHR2, AMIGO2, AMMECR1, AMMECR1L,
AMN1, AMPD2, AMPD3, AMZ2, AMZ2P1, ANAPC1, ANAPC10, ANAPC13, ANAPC15, ANAPC5, ANAPC7, ANG, ANGEL1, ANGEL2, ANGPTL2, ANGPTL5, ANGPTL6, ANK2, ANKAR, ANKHD1, ANKHD1-EIF4EBP3, ANKLE1, ANKLE2, ANKMY2, ANKRA2,
ANKRD10, ANKRD11, ANKRD13A, ANKRD13B, ANKRD13C, ANKRD13C-DT, ANKRD13D, ANKRD16, ANKRD17, ANKRD18A, ANKRD18B, ANKRD2, ANKRD20A1, ANKRD20A2P, ANKRD20A3P, ANKRD20A4P, ANKRD20A8P, ANKRD22, ANKRD23, ANKRD24, ANKRD28, ANKRD29, ANKRD30BL, ANKRD30BP2, ANKRD33B,
ANKRD34A, ANKRD36, ANKRD36B, ANKRD36BP1, ANKRD37, ANKRD40, ANKRD40CL, ANKRD42, ANKRD44, ANKRD49, ANKRD52, ANKRD53, ANKRD54, ANKRD6, ANKS1A, ANKS3, ANKS6, ANKZF1, ANLN, ANO10, ANO2, ANO5, ANO6, ANO8, ANP32A,
ANP32B, ANP32E, ANPEP, ANTKMT, ANTXR2, ANTXRL, ANXA1, ANXA2, ANXA4, ANXA5, ANXA6, ANXA8, ANXA8L1, AOAH, AOC3, AOPEP, AOX2P, AP1AR, AP1B1, AP1G1, AP1G2, AP1M1, AP1S2, AP1S3, AP2A1,
AP2M1, AP2S1, AP3B1, AP3B2, AP3D1, AP3S1, AP4B1, AP4E1, AP4M1, AP5M1, APAF1, APBA3, APBB1IP, APBB2, APBB3, APEH, APEX1, APEX2, APH1A, API5, APIP, APLF, APLNR, APLP1, APLP2,
APOBEC1, APOBEC2, APOBEC3B, APOBEC3C, APOBEC3D, APOBEC3F, APOBEC3G, APOBEC3H, APOBEC4, APOBR, APOC1, APOC1P1, APOC2, APOC4, APOC4-APOC2, APOL4, APOM, APPBP2, APPL1, APPL2, APRT, APTX, AQP1, AQP10, AQP2,
AQP3, AQP6, AQP7, AQP7P1, AQP7P3, AQR, ARAF, ARAP1, ARAP2, ARAP3, ARB2BP, ARC, ARCN1, AREG, ARF3, ARF4, ARF6, ARFGAP1, ARFGAP2, ARFGAP3, ARFGEF1, ARFIP1, ARFIP2, ARFRP1, ARG2,
ARGFXP2, ARHGAP1, ARHGAP11B, ARHGAP12, ARHGAP15, ARHGAP17, ARHGAP18, ARHGAP19, ARHGAP19-SLIT1, ARHGAP22, ARHGAP24, ARHGAP25, ARHGAP26, ARHGAP27, ARHGAP27P1, ARHGAP29, ARHGAP30, ARHGAP31, ARHGAP4, ARHGAP42, ARHGAP5, ARHGAP5-AS1, ARHGAP9, ARHGDIA, ARHGDIB,
ARHGEF1, ARHGEF10L, ARHGEF11, ARHGEF12, ARHGEF15, ARHGEF16, ARHGEF2, ARHGEF25, ARHGEF35, ARHGEF39, ARHGEF40, ARHGEF5, ARHGEF6, ARID1A, ARID2, ARID3A, ARID3B, ARID4A, ARID4B, ARID5A, ARID5B, ARIH2, ARIH2OS, ARK2C, ARK2N,
ARL11, ARL13B, ARL14EP, ARL15, ARL16, ARL17A, ARL2, ARL2-SNX15, ARL2BP, ARL3, ARL4A, ARL5A, ARL5B, ARL5C, ARL6IP1, ARL6IP4, ARL6IP5, ARL6IP6, ARL8A, ARMC10, ARMC5, ARMC6, ARMC7, ARMC9, ARMCX3,
ARMCX4, ARMH1, ARMH3, ARPC1A, ARPC1B, ARPC2, ARPC3, ARPC4, ARPC4-TTLL3, ARPC5, ARPC5L, ARPIN, ARPIN-AP3S2, ARPP19, ARPP21, ARRB1, ARRB2, ARRDC2, ARRDC4, ARSA, ARSB, ARSD, ARSG, ARSK, ARSL,
ART3, ART5, ARV1, ARVCF, ASAH1, ASAP1, ASAP1-IT1, ASAP2, ASAP3, ASB1, ASB10, ASB16-AS1, ASB2, ASB3, ASB6, ASB7, ASCC1, ASCC2, ASCC3, ASCL1, ASCL2, ASF1A, ASF1B, ASH1L, ASH2L,
ASL, ASPHD1, ASPHD2, ASPRV1, ASPSCR1, ASRGL1, ASTE1, ASXL1, ASXL2, ASXL3, ATAD1, ATAD2, ATAD2B, ATAD3A, ATAD3B, ATCAY, ATF1, ATF3, ATF5, ATF6, ATF6B, ATF7, ATF7IP, ATF7IP2, ATG10,
ATG101, ATG12, ATG13, ATG16L1, ATG16L2, ATG2A, ATG2B, ATG3, ATG4A, ATG4C, ATG5, ATG7, ATG9A, ATL1, ATM, ATN1, ATOSA, ATOSB, ATP10D, ATP11A, ATP13A1, ATP1A1, ATP1A4, ATP1B3, ATP1B4,
ATP23, ATP2A3, ATP2B4, ATP2C1, ATP2C2, ATP5F1A, ATP5F1B, ATP5F1C, ATP5F1E, ATP5MC1, ATP5MC3, ATP5MF, ATP5MF-PTCD1, ATP5MG, ATP5MGL, ATP5MK, ATP5PB, ATP5PD, ATP5PF, ATP6AP1, ATP6AP2, ATP6V0A1, ATP6V0B, ATP6V0D1, ATP6V0E1,
ATP6V0E2, ATP6V1A, ATP6V1C1, ATP6V1D, ATP6V1E1, ATP6V1E2, ATP6V1G2, ATP6V1H, ATP7A, ATP8A1, ATP8B2, ATP8B3, ATP8B4, ATP8B5P, ATP9B, ATPAF1, ATPAF2, ATPSCKMT, ATR, ATRIP, ATRX, ATXN10, ATXN2, ATXN2L, ATXN3,
ATXN7, ATXN7L1, ATXN7L3, ATXN7L3B, AUH, AUNIP, AURKA, AURKAIP1, AURKB, AVEN, AVIL, AVL9, AVP, AVPI1, AVPR1B, AVPR2, AWAT1, AXDND1, AXL, AZGP1P1, AZI2, AZIN1, AZU1, B2M, B3GALNT2,
B3GALT4, B3GALT6, B3GNT3, B3GNT5, B3GNT6, B3GNT7, B3GNT8, B4GALT1, B4GALT4, B4GALT5, B4GALT6, B4GALT7, B9D2, BAALC, BAALC-AS2, BABAM2, BACC1, BACH1, BAG1, BAG3, BAG4, BAG5, BAGE, BAGE2, BAGE3,
BAGE4, BAGE5, BAHCC1, BAHD1, BAIAP2, BAIAP3, BANF1, BANK1, BARD1, BATF, BATF2, BAX, BAZ1A, BAZ1B, BAZ2A, BAZ2B, BBIP1, BBS10, BBS12, BBS2, BBS4, BBX, BCAN, BCAP31, BCAR3,
BCAS3, BCAT1, BCCIP, BCDIN3D, BCHE, BCKDHA, BCKDHB, BCL10, BCL11A, BCL2A1, BCL2L1, BCL2L11, BCL2L12, BCL2L13, BCL2L14, BCL2L2, BCL2L2-PABPN1, BCL3, BCL6, BCL7B, BCLAF1, BCOR, BCR, BCRP3, BCS1L,
BDH2, BDKRB2, BECN1, BEND4, BET1L, BEX4, BFAR, BFSP1, BGLAP, BHLHE40, BHLHE41, BICC1, BICD1, BICD2, BICDL1, BICDL3P, BICRA, BID, BIN2, BIN3, BIRC2, BIRC3, BIRC6, BIRC8, BIVM,
BLCAP, BLK, BLM, BLNK, BLOC1S1, BLOC1S1-RDH5, BLOC1S3, BLOC1S5, BLOC1S5-TXNDC5, BLOC1S6, BLTP1, BLTP2, BLTP3A, BLTP3B, BLZF1, BMAL1, BMAL2, BMF, BMP1, BMP2K, BMS1, BMS1P1, BMS1P4, BNC2, BNIP2,
BNIP3, BNIP3L, BNIP5, BOC, BOD1, BOD1L1, BOLA2, BOLA2B, BOP1, BORA, BORCS5, BORCS8, BORCS8-MEF2B, BPGM, BPI, BPIFC, BPTF, BRAF, BRAP, BRAT1, BRCA2, BRD3, BRD3OS, BRD4, BRD7,
BRD9, BRF2, BRI3, BRI3BP, BRICD5, BRINP3, BRIP1, BRIX1, BRK1, BRME1, BRMS1L, BROX, BRPF1, BRWD1, BRWD1-AS1, BSCL2, BSG, BSN, BSN-DT, BSPH1, BSPRY, BST1, BST2, BTAF1, BTBD10,
BTBD16, BTBD19, BTBD2, BTBD3, BTD, BTF3, BTF3L4, BTF3P11, BTG1, BTG2, BTK, BTLA, BTN2A1, BTN2A2, BTN2A3P, BTN3A1, BTN3A2, BTNL9, BTRC, BUB1, BUB1B, BUB3, BUD13, BUD31, BYSL,
BZW1, BZW2, C10orf105, C10orf71, C10orf95, C11orf21, C11orf24, C11orf40, C11orf42, C11orf58, C11orf65, C11orf68, C11orf71, C11orf91, C12orf57, C12orf75, C12orf76, C14orf119, C14orf93, C15orf40, C15orf61, C15orf62, C16orf46, C16orf54, C16orf86,
C17orf58, C17orf75, C18ORF21, C18orf32, C19orf12, C19orf25, C19orf38, C19orf44, C19orf53, C19orf81, C1D, C1GALT1, C1GALT1C1, C1orf116, C1orf122, C1orf159, C1orf162, C1orf174, C1orf35, C1orf50, C1orf74, C1QA, C1QB, C1QC, C1QL4,
C1QTNF2, C1QTNF3, C1QTNF3-AMACR, C1QTNF6, C1RL, C1RL-AS1, C20orf203, C20orf96, C21orf91, C22orf31, C22orf42, C22orf46P, C2CD2, C2CD2L, C2CD3, C2CD4D, C2CD5, C2orf42, C2orf66, C2orf68, C2orf76, C2orf78, C2orf81, C3, C3AR1,
C3orf18, C3orf38, C4BPA, C4orf33, C4orf36, C5AR1, C5AR2, C5orf22, C5orf24, C5orf34, C5orf52, C5orf63, C6orf120, C6orf132, C6orf52, C6orf58, C6orf62, C6orf89, C8B, C8G, C8orf33, C8orf44, C8orf44-SGK3, C8orf58, C8orf76,
C8orf82, C9orf40, C9orf43, C9orf72, C9orf78, C9orf85, CA1, CA11, CA13, CA2, CA4, CA5A, CA5BP1, CAAP1, CAB39, CAB39L, CABLES1, CABLES2, CACNA1D, CACNA1E, CACNA1G, CACNA1S, CACNA2D4, CACNB1, CACNB3,
CACNG8, CACTIN, CACTIN-AS1, CACYBP, CAD, CADM4, CAGE1, CAHM, CALCA, CALHM2, CALHM5, CALM1, CALM3, CALML4, CALR, CALR3, CAMK1D, CAMK2D, CAMK2G, CAMK4, CAMKK1, CAMKK2, CAMKV, CAMLG, CAMP,
CAMSAP1, CAMSAP2, CAMTA1, CAND1, CAND2, CANT1, CANX, CAP1, CAPN1, CAPN10, CAPN11, CAPN15, CAPN3, CAPN5, CAPNS2, CAPS2, CAPZA1, CAPZA2, CARD11, CARD19, CARD8, CARD8-AS1, CARD9, CARF, CARHSP1,
CARMIL1, CARS1, CASC2, CASC3, CASP14, CASP2, CASP3, CASP4, CASP5, CASP6, CASP7, CASP8, CASP8AP2, CASP9, CASQ1, CASQ2, CASS4, CASTOR1, CASTOR2, CAT, CATIP, CATSPER2, CATSPER2P1, CATSPER4, CATSPERD,
CATSPERG, CAV3, CAVIN2, CAVIN3, CBARP, CBFA2T2, CBFA2T3, CBFB, CBL, CBLB, CBLL1, CBLN3, CBR3, CBR4, CBX2, CBX3, CBX3P2, CBX6, CBX8, CBY1, CBY3, CC2D1A, CC2D1B, CC2D2A, CC2D2B,
CCAR1, CCAR2, CCDC102A, CCDC102B, CCDC106, CCDC107, CCDC116, CCDC121, CCDC122, CCDC124, CCDC126, CCDC127, CCDC13, CCDC137, CCDC14, CCDC141, CCDC144A, CCDC144BP, CCDC144CP, CCDC149, CCDC15, CCDC150, CCDC152, CCDC159, CCDC163,
CCDC167, CCDC171, CCDC174, CCDC18, CCDC184, CCDC22, CCDC25, CCDC27, CCDC28A, CCDC28B, CCDC30, CCDC32, CCDC33, CCDC34, CCDC38, CCDC39, CCDC40, CCDC43, CCDC47, CCDC51, CCDC59, CCDC61, CCDC62, CCDC68, CCDC69,
CCDC7, CCDC71, CCDC71L, CCDC73, CCDC74A, CCDC74B, CCDC77, CCDC8, CCDC82, CCDC83, CCDC85B, CCDC87, CCDC88A, CCDC88B, CCDC88C, CCDC9, CCDC92, CCDC93, CCDC97, CCDC9B, CCIN, CCL1, CCL15, CCL21, CCL22,
CCL24, CCL25, CCL3, CCL3L1, CCL3L3, CCL4, CCL4L1, CCL4L2, CCM2, CCN3, CCNB1IP1, CCNB2, CCNC, CCND3, CCNDBP1, CCNG1, CCNG2, CCNH, CCNI, CCNK, CCNL1, CCNP, CCNT1, CCNT2, CCNYL1,
CCP110, CCR1, CCR10, CCR3, CCR5, CCR6, CCR7, CCR8, CCRL2, CCS, CCSAP, CCSER1, CCT2, CCT4, CCT5, CCT6A, CCT6A3P, CCT7, CCT8, CCZ1, CCZ1B, CD101, CD14, CD163, CD163L1,
CD164, CD180, CD19, CD1C, CD1D, CD1E, CD2, CD207, CD209, CD22, CD226, CD244, CD248, CD274, CD28, CD2AP, CD2BP2, CD300A, CD300C, CD300LB, CD300LD, CD300LF, CD302, CD320, CD33,
CD37, CD38, CD3D, CD3G, CD4, CD40, CD46, CD48, CD52, CD53, CD55, CD58, CD59, CD63, CD68, CD69, CD72, CD74, CD79A, CD79B, CD82, CD83, CD84, CD86, CD93,
CD96, CD99L2, CD99P1, CDC123, CDC14A, CDC16, CDC20B, CDC25B, CDC26, CDC27, CDC34, CDC37, CDC37L1, CDC40, CDC42, CDC42BPG, CDC42EP4, CDC42SE1, CDC42SE2, CDC45, CDC50A, CDC50CP, CDC5L, CDC7, CDC73,
CDCA2, CDCA3, CDCA5, CDCA7L, CDCA8, CDCP1, CDH17, CDH18, CDH3, CDHR2, CDIPT, CDK1, CDK11A, CDK11B, CDK12, CDK13, CDK14, CDK16, CDK18, CDK19, CDK20, CDK5, CDK5RAP1, CDK5RAP3, CDK6,
CDK7, CDK8, CDK9, CDKL1, CDKL3, CDKN1A, CDKN1B, CDKN2A, CDKN2AIP, CDKN2B-AS1, CDKN2D, CDKN3, CDS1, CDT1, CDV3, CDX2, CDYL2, CEACAM20, CEACAM21, CEACAM22P, CEACAM3, CEACAM4, CEACAM5, CEACAM6, CEACAM8,
CEBPB, CEBPE, CEBPG, CEBPZ, CECR7, CELA1, CELF1, CELSR3, CEMIP, CEMIP2, CENATAC, CENPA, CENPB, CENPC, CENPF, CENPK, CENPL, CENPM, CENPN, CENPO, CENPP, CENPQ, CENPS, CENPS-CORT, CENPT,
CENPW, CEP126, CEP128, CEP131, CEP135, CEP152, CEP164, CEP170, CEP19, CEP192, CEP20, CEP250, CEP290, CEP295, CEP350, CEP44, CEP55, CEP57, CEP63, CEP68, CEP76, CEP83, CEP85L, CEP95, CEP97,
CEPT1, CERK, CERS2, CERS5, CERS6, CERT1, CES1, CES1P1, CES2, CES3, CETN3, CETN4P, CFAP107, CFAP119, CFAP126, CFAP184, CFAP20, CFAP206, CFAP221, CFAP251, CFAP263, CFAP276, CFAP298, CFAP36, CFAP418,
CFAP53, CFAP57, CFAP58, CFAP61, CFAP68, CFAP91, CFAP95, CFAP97, CFAP97D1, CFD, CFL1, CFL1P1, CFLAR, CFLAR-AS1, CFP, CGAS, CGB1, CGB2, CGGBP1, CGN, CHAMP1, CHAT, CHCHD10, CHCHD2, CHCHD4,
CHCHD5, CHCHD7, CHCT1, CHD1, CHD1L, CHD2, CHD7, CHD8, CHD9, CHDH, CHEK1, CHEK2, CHEK2P2, CHERP, CHFR, CHGA, CHI3L1, CHIC2, CHID1, CHM, CHML, CHMP1B, CHMP2A, CHMP2B, CHMP3,
CHMP4A, CHMP4B, CHMP4C, CHMP5, CHMP6, CHN1, CHORDC1, CHP2, CHPF2, CHPT1, CHRAC1, CHRFAM7A, CHRNA1, CHRNA5, CHRNA6, CHRNE, CHST11, CHST12, CHST14, CHST2, CHST4, CHST7, CHTF8, CHTOP, CHUK,
CHURC1, CHURC1-FNTB, CIAO1, CIAO2A, CIAO2B, CIAO3, CIAPIN1, CIB1, CIC, CIDECP1, CIITA, CIMAP1A, CIMAP1B, CIP2A, CIRBP, CIRBP-AS1, CIRSR, CISD1, CISD2, CISD3, CISH, CIT, CITED2, CIZ1, CKAP2,
CKB, CKLF, CKLF-CMTM1, CKS1B, CKS2, CLASP1, CLASRP, CLBA1, CLC, CLCA1, CLCF1, CLCN1, CLCN2, CLCN3, CLCN6, CLDN12, CLDN14, CLDN22, CLDN24, CLDN7, CLDND1, CLDND2, CLEC10A, CLEC11A, CLEC17A,
CLEC18A, CLEC18B, CLEC18C, CLEC1A, CLEC3A, CLEC3B, CLEC4A, CLEC4C, CLEC4M, CLEC5A, CLEC6A, CLEC7A, CLECL1, CLHC1, CLIC2, CLIC3, CLIC4, CLINT1, CLIP1, CLK1, CLK2, CLLU1, CLMN, CLN3, CLN5,
CLN6, CLN8, CLNK, CLNS1A, CLOCK, CLP1, CLPB, CLPP, CLPSL2, CLPTM1, CLPX, CLSPN, CLSTN1, CLSTN3, CLTA, CLTB, CLTC, CLTCL1, CLUHP3, CMAHP, CMAS, CMBL, CMC1, CMC2, CMKLR1,
CMKLR2, CMPK1, CMPK2, CMTM5, CMTM6, CMTM8, CMTR1, CMTR2, CMYA5, CNDP2, CNEP1R1, CNGA3, CNGA4, CNIH1, CNIH4, CNKSR1, CNN2, CNOT1, CNOT10, CNOT11, CNOT2, CNOT4, CNOT6, CNOT6L, CNOT8,
CNP, CNPPD1, CNPY3, CNR2, CNST, CNTNAP1, COA4, COA5, COA6, COA8, COCH, COG1, COG2, COG4, COG5, COG6, COG7, COG8, COL13A1, COL14A1, COL15A1, COL6A5, COL6A6, COLCA1, COLEC11,
COLGALT1, COLGALT2, COLQ, COMMD10, COMMD2, COMMD3, COMMD3-BMI1, COMMD4, COMMD5, COMMD6, COMMD8, COMMD9, COMP, COMT, COP1, COPA, COPE, COPG1, COPG2, COPS2, COPS3, COPS7A, COPS7B, COPZ2, COQ10A,
COQ2, COQ4, COQ7, COQ8A, COQ8B, COQ9, CORIN, CORO1A, CORO1B, CORO1C, CORO7, CORO7-PAM16, COTL1, COX10, COX14, COX15, COX16, COX18, COX20, COX4I1, COX5A, COX5B, COX6A1, COX6B1, COX7A2,
COX7A2L, COX7C, COX8A, COXFA4L2, CPA3, CPA4, CPA6, CPAP, CPD, CPEB2, CPEB3, CPEB4, CPED1, CPLANE2, CPM, CPNE1, CPNE2, CPNE3, CPNE8, CPO, CPOX, CPPED1, CPQ, CPS1, CPSF1,
CPSF2, CPSF3, CPSF4, CPSF4L, CPSF7, CPT2, CPXM1, CR1L, CRACDL, CRACR2A, CRACR2B, CRADD, CRB3, CRBN, CRCP, CREB1, CREB3, CREB3L1, CREB3L4, CREB5, CREBBP, CREBL2, CREBRF, CREG1, CREG2,
CRELD1, CREM, CRHR2, CRIM1, CRIP1, CRIP3, CRIPT, CRK, CRKL, CRLF2, CRNDE, CROCC, CRPPA, CRTAP, CRTC2, CRX, CRY2, CRYBB1, CRYBB2P1, CRYBB3, CRYBG1, CRYL1, CRYZL1, CS, CSAD,
CSDE1, CSE1L, CSF1R, CSF2RA, CSF2RB, CSF3, CSGALNACT2, CSK, CSKMT, CSN2, CSNK1A1, CSNK1D, CSNK1G1, CSNK1G2, CSNK1G3, CSRNP1, CSRNP2, CSRP1, CST6, CST7, CSTA, CSTF1, CSTF2, CSTF2T, CSTF3,
CSTL1, CT45A1, CT45A2, CT45A3, CT45A5, CT45A6, CT55, CT62, CTAGE15, CTAGE4, CTAGE6, CTAGE9, CTBP2, CTBS, CTC1, CTCF, CTCFL, CTDNEP1, CTDP1, CTDSP1, CTDSP2, CTDSPL, CTDSPL2, CTF1, CTNNB1,
CTNNBL1, CTPS1, CTPS2, CTRB1, CTSA, CTSB, CTSC, CTSG, CTSO, CTSS, CTSZ, CTTN, CTTNBP2NL, CTU1, CTU2, CTXN1, CTXN2, CUEDC1, CUEDC2, CUL2, CUL3, CUL7, CUTA, CUTC, CUX1,
CWC15, CWC22, CWC27, CX3CR1, CXADR, CXCL10, CXCL16, CXCL17, CXCL6, CXCL8, CXCR2, CXCR3, CXCR4, CXCR5, CXorf38, CXorf65, CXXC1, CXXC4, CXXC5, CYB561, CYB561A3, CYB5D1, CYB5R1, CYB5R2, CYB5R4,
CYB5R5, CYBA, CYBB, CYBC1, CYBRD1, CYC1, CYFIP1, CYLD, CYP19A1, CYP1B1, CYP26A1, CYP2S1, CYP2U1, CYP3A5, CYP46A1, CYP4F11, CYP4F3, CYP4F8, CYP4V2, CYP4Z1, CYREN, CYRIB, CYSLTR1, CYSRT1, CYSTM1,
CYTH4, CYTIP, CYTOR, DAB1, DAB2, DACT3, DAD1, DAG1, DAGLA, DAGLB, DALRD3, DANCR, DAP, DAP3, DAPK2, DAPK3, DAPL1, DAPP1, DARS1, DARS2, DAZAP1, DAZAP2, DBF4, DBF4B, DBI,
DBIL5P, DBNDD1, DBNDD2, DBNL, DBP, DBR1, DBT, DCAF1, DCAF11, DCAF12, DCAF13, DCAF15, DCAF16, DCAF4, DCAF4L2, DCAF5, DCAF6, DCAF7, DCAF8L2, DCAKD, DCBLD1, DCDC2B, DCLK3, DCLRE1A, DCLRE1B,
DCLRE1C, DCP1A, DCP1B, DCP2, DCPH1, DCPS, DCT, DCTD, DCTN2, DCTN4, DCTN5, DCTPP1, DCUN1D1, DCUN1D2, DCUN1D3, DCUN1D4, DCXR, DDA1, DDB1, DDHD1, DDI2, DDIAS, DDIT3, DDIT4, DDOST,
DDR2, DDTL, DDX11, DDX11L1, DDX11L10, DDX11L2, DDX11L9, DDX12P, DDX17, DDX18, DDX20, DDX21, DDX23, DDX24, DDX25, DDX27, DDX39A, DDX39B, DDX3X, DDX3Y, DDX42, DDX46, DDX49, DDX5, DDX50,
DDX54, DDX55, DDX59, DDX6, DDX60L, DEAF1, DECR2, DEDD2, DEF6, DEF8, DEFA1, DEFA10P, DEFA1B, DEFA3, DEFA4, DEFB103A, DEFB103B, DEFB104A, DEFB104B, DEFB129, DEFT1P, DEFT1P2, DEGS1, DEGS2, DEK,
DELE1, DENND1A, DENND1B, DENND1C, DENND2A, DENND2D, DENND3, DENND4A, DENND4B, DENND5A, DENND6A, DENR, DEPDC1B, DEPDC4, DEPDC5, DERA, DERL2, DERL3, DESI2, DET1, DFFA, DGCR2, DGCR5, DGCR6, DGCR6L,
DGCR8, DGKA, DGKG, DGKZ, DGLUCY, DGUOK, DHCR24, DHDDS, DHDH, DHFR, DHFR2, DHODH, DHPS, DHRS11, DHRS12, DHRS13, DHRS2, DHRS3, DHRS4, DHRS4-AS1, DHRS4L1, DHRS7B, DHX15, DHX30, DHX33,
DHX34, DHX35, DHX36, DHX38, DHX8, DHX9, DIABLO, DIAPH1, DIAPH2, DIAPH3, DICER1, DICER1-AS1, DIMT1, DIO1, DIPK2A, DIS3, DISC1, DIXDC1, DKFZP434A062, DKK1, DKK2, DLAT, DLD, DLEC1, DLEU1,
DLEU2, DLG1, DLG2, DLG4, DLGAP1, DLL4, DLST, DLX1, DLX2, DMAC1, DMAP1, DMC1, DMRTA2, DMRTC2, DMTF1, DMWD, DMXL2, DNAAF19, DNAAF2, DNAAF4-CCPG1, DNAAF5, DNAAF8, DNAH10, DNAH12, DNAH17,
DNAH2, DNAH3, DNAH8, DNAI1, DNAI2, DNAJA1, DNAJA2, DNAJA3, DNAJB11, DNAJB12, DNAJB13, DNAJB14, DNAJB2, DNAJB6, DNAJB7, DNAJB8, DNAJB9, DNAJC1, DNAJC10, DNAJC13, DNAJC14, DNAJC17, DNAJC21, DNAJC25, DNAJC25-GNG10,
DNAJC27, DNAJC27-AS1, DNAJC3, DNAJC4, DNAJC5, DNAJC7, DNAJC9, DNAJC9-AS1, DNAL4, DNASE1L1, DNASE1L3, DNASE2, DNLZ, DNM1, DNM1L, DNM1P41, DNM1P46, DNM2, DNMBP, DNMT3B, DNPEP, DNTTIP1, DNTTIP2, DOC2GP, DOCK10,
DOCK11, DOCK2, DOCK3, DOCK4, DOCK5, DOCK7, DOCK8, DOCK8-AS1, DOK2, DOK3, DOP1A, DOP1B, DORIP1, DPAGT1, DPCD, DPEP1, DPEP2, DPF2, DPH1, DPH3, DPH5, DPH6, DPM1, DPM3, DPP3,
DPP4, DPP7, DPP8, DPP9, DPY19L2P3, DPY19L3, DPY19L4, DPY30, DPYD, DQX1, DR1, DRAM1, DRAM2, DRAP1, DRAXIN, DRC10, DRC12, DRC3, DRC4, DRC7, DRC8, DRC9, DROSHA, DSC2, DSCC1,
DSCR9, DSTNP2, DSTYK, DTL, DTNBP1, DTWD1, DTX1, DTX2, DTX3L, DTX4, DUOX2, DUOXA2, DUS3L, DUS4L, DUSP1, DUSP10, DUSP12, DUSP14, DUSP16, DUSP18, DUSP19, DUSP2, DUSP22, DUSP23, DUSP28,
DUSP29, DUSP3, DUSP4, DUSP5, DUSP5P1, DUSP6, DUSP7, DUX4, DUX4L2, DUX4L3, DUX4L4, DUX4L5, DUX4L6, DUX4L7, DUX4L8, DVL2, DXO, DYM, DYNC1I1, DYNC1I2, DYNC2H1, DYNC2I2, DYNLL1, DYNLRB1, DYNLRB2,
DYNLT2, DYNLT2B, DYNLT4, DYNLT5, DYRK3, DYTN, DZANK1, DZIP3, E2F1, E2F3, E2F4, E2F6, E2F7, E2F8, E4F1, EAF1, EAF2, EAPP, EBAG9, EBF1, EBI3, EBNA1BP2, EBP, ECD, ECE1,
ECE2, ECHDC1, ECHDC2, ECI1, ECI2, ECM1, ECM2, ECPAS, ECRG4, EDA2R, EDARADD, EDC3, EDC4, EDEM1, EDEM3, EDF1, EDN1, EDRF1, EEA1, EED, EEF1A2, EEF1AKMT3, EEF1B2, EEF1G, EEF2,
EEF2K, EEF2KMT, EEFSEC, EEIG2, EEPD1, EFCAB11, EFCAB13, EFCAB14, EFCAB7, EFEMP2, EFHC1, EFHD2, EFL1, EFNA4, EFNA5, EFR3A, EFTUD2, EGFEM1P, EGFL7, EGLN2, EGOT, EGR1, EGR2, EGR3, EHBP1L1,
EHD1, EHD2, EHD3, EHD4, EHF, EID1, EIF1AD, EIF1AX, EIF1AY, EIF1B, EIF2A, EIF2AK3, EIF2AK4, EIF2B1, EIF2B2, EIF2B3, EIF2B4, EIF2B5, EIF2D, EIF2S1, EIF2S3, EIF3A, EIF3C, EIF3CL, EIF3D,
EIF3G, EIF3H, EIF3I, EIF3K, EIF3L, EIF3M, EIF4A1, EIF4A3, EIF4B, EIF4E, EIF4E2, EIF4E3, EIF4EBP1, EIF4EBP2, EIF4EBP3, EIF4ENIF1, EIF4G1, EIF4G2, EIF4G3, EIF4H, EIF5, EIF5A, EIF5A2, EIF5B, EIF6,
EIPR1, ELAC1, ELAC2, ELANE, ELAPOR1, ELAPOR2, ELAVL3, ELF1, ELF4, ELF5, ELFN1, ELK1, ELK3, ELK4, ELL, ELL2, ELMO1, ELMO2, ELMOD2, ELOA, ELOA3BP, ELOA3P, ELOC, ELOVL1, ELOVL3,
ELOVL5, ELOVL6, ELP1, ELP2, ELP3, ELP5, EMC1, EMC3, EMC4, EMC6, EMC8, EMC9, EME1, EME2, EMG1, EMID1, EMILIN2, EML2, EML3, EML4, EMP3, EMSY, EMX1, EMX2OS, ENC1,
ENDOD1, ENDOV, ENG, ENGASE, ENKD1, ENKUR, ENO1, ENO1-AS1, ENO4, ENOSF1, ENOX1, ENPP4, ENSA, ENTHD1, ENTPD3-AS1, ENTPD4, ENTR1, ENY2, EOLA1, EOLA2, EOMES, EP300, EP400, EPAS1, EPB41,
EPB41L1, EPB41L3, EPB41L4A-AS1, EPB42, EPC1, EPC2, EPCIP-AS1, EPHA1, EPHA2, EPHA6, EPHB4, EPHB6, EPHX2, EPHX3, EPM2A, EPM2AIP1, EPN1, EPN2, EPN3, EPOP, EPOR, EPPK1, EPS15, EPS8L1, EPS8L3,
EPSTI1, ERAL1, ERAP1, ERAP2, ERBB2, ERBB4, ERBIN, ERC1, ERCC1, ERCC3, ERCC5, ERCC6, ERCC6L2, ERCC6L2-AS1, ERCC8, ERF, ERGIC1, ERGIC3, ERH, ERI2, ERICH1, ERICH3, ERICH4, ERICH6, ERLEC1,
ERLIN2, ERLN, ERMAP, ERMARD, ERMP1, ERN1, ERO1A, ERP27, ERP29, ERP44, ERV3-1, ERVK13-1, ESCO1, ESPL1, ESPNL, ESR1, ESR2, ESRP2, ESRRA, ESYT1, ESYT2, ETAA1, ETF1, ETFA, ETFB,
ETHE1, ETNK1, ETS2, ETV1, ETV3, ETV3L, ETV5, ETV6, ETV7, EVA1B, EVI2A, EVI2B, EXD2, EXD3, EXO1, EXO5, EXOC1, EXOC2, EXOC3, EXOC3-AS1, EXOC3L1, EXOC3L2, EXOC3L4, EXOC4, EXOC5,
EXOC7, EXOC8, EXOG, EXOSC1, EXOSC3, EXOSC4, EXOSC5, EXOSC6, EXOSC7, EXOSC8, EXOSC9, EXTL1, EXTL2, EXTL3, EYA1, EYA3, EZR, F11, F11R, F13A1, F2R, F2RL3, F3, F5, F8,
F8A3, F9, FAAP100, FABP5, FABP5P3, FABP6, FABP9, FADD, FADS2, FAF1, FAF2, FAH, FAHD2A, FAHD2B, FAIM2, FAM107A, FAM110A, FAM111B, FAM114A2, FAM117A, FAM120A, FAM120AOS, FAM120B, FAM120C, FAM131A
